GO term: glutathione binding
Species: Xenopus laevis
Database: Gene Ontology annotations
Description: Binding to glutathione; a tripeptide composed of the three amino acids cysteine, glutamic acid and glycine.
Identifier: GO:0043295
Parent terms: is a anion binding; is a modified amino acid binding; is a oligopeptide binding; is a sulfur compound binding
Aspect: molecular function
Evidence codes: ISS sequence or structural similarity

Genes annotated directly (1):
- gss.L (glutathione synthetase L homeolog): enables, ISS
